Organism: Rattus norvegicus
Source: Alliance of Genome Resources disease annotations
Evidence codes: IEA electronic annotation

Associated genes (1):
- Sema3a (semaphorin 3A): implicated via orthology, IEA based on SEMA3A (Hsa)

Disease: hypogonadotropic hypogonadism 16 with or without anosmia
A hypogonadotropic hypogonadism that has material basis in mutation in the SEMA3A gene on chromosome 7, sometimes in association with mutations in other genes.
Identifier: DOID:0090080
Synonyms: HH16; SEMA3A-RELATED CONDITION
Parent terms: is a autosomal dominant disease; is a hypogonadotropic hypogonadism; is a Olfaction Disorders
